Factor: MBD3 (methyl-CpG binding domain protein 3)
Organism: Homo sapiens
Source: GTRD 20.06 (part 2 of 3)
Method: at least one ChIP-seq meta-cluster of the factor in the promoter, -1000 to +100 bp from the transcription start site

Bound genes, continued:
ENSG00000255254, ENSG00000255326, ENSG00000255400, ENSG00000255427, ENSG00000255432, ENSG00000255439, ENSG00000255443, ENSG00000255508, ENSG00000255513, ENSG00000255517, ENSG00000255533, ENSG00000255663, ENSG00000255790, ENSG00000255835, ENSG00000255965, ENSG00000255966, ENSG00000255992, ENSG00000256028, ENSG00000256100, ENSG00000256128, ENSG00000256151, ENSG00000256164, ENSG00000256206, ENSG00000256377, ENSG00000256514,
ENSG00000256594, ENSG00000256861, ENSG00000256950, ENSG00000256966, ENSG00000257135, ENSG00000257221, ENSG00000257355, ENSG00000257489, ENSG00000257497, ENSG00000257531, ENSG00000257830, ENSG00000257839, ENSG00000258082, ENSG00000258101, ENSG00000258446, ENSG00000258457, ENSG00000258465, ENSG00000258503, ENSG00000258620, ENSG00000258633, ENSG00000258653, ENSG00000258674, ENSG00000258689, ENSG00000258704, ENSG00000258711,
ENSG00000258790, ENSG00000258924, ENSG00000258982, ENSG00000258989, ENSG00000259003, ENSG00000259053, ENSG00000259059, ENSG00000259080, ENSG00000259115, ENSG00000259132, ENSG00000259164, ENSG00000259380, ENSG00000259441, ENSG00000259522, ENSG00000259641, ENSG00000259687, ENSG00000259700, ENSG00000259943, ENSG00000259953, ENSG00000260093, ENSG00000260101, ENSG00000260156, ENSG00000260173, ENSG00000260219, ENSG00000260274,
ENSG00000260285, ENSG00000260342, ENSG00000260430, ENSG00000260475, ENSG00000260526, ENSG00000260927, ENSG00000261067, ENSG00000261071, ENSG00000261226, ENSG00000261242, ENSG00000261420, ENSG00000261423, ENSG00000261431, ENSG00000261595, ENSG00000261635, ENSG00000261691, ENSG00000261717, ENSG00000261832, ENSG00000262001, ENSG00000262099, ENSG00000262304, ENSG00000262481, ENSG00000262660, ENSG00000262879, ENSG00000263293,
ENSG00000263370, ENSG00000263682, ENSG00000263809, ENSG00000263917, ENSG00000264057, ENSG00000264070, ENSG00000264187, ENSG00000264488, ENSG00000264538, ENSG00000264589, ENSG00000264772, ENSG00000265342, ENSG00000265690, ENSG00000265982, ENSG00000266304, ENSG00000266929, ENSG00000266955, ENSG00000267001, ENSG00000267002, ENSG00000267022, ENSG00000267047, ENSG00000267140, ENSG00000267144, ENSG00000267268, ENSG00000267280,
ENSG00000267282, ENSG00000267334, ENSG00000267360, ENSG00000267375, ENSG00000267383, ENSG00000267395, ENSG00000267475, ENSG00000267519, ENSG00000267530, ENSG00000267532, ENSG00000267581, ENSG00000267582, ENSG00000267598, ENSG00000267676, ENSG00000267737, ENSG00000267764, ENSG00000267952, ENSG00000268061, ENSG00000268133, ENSG00000268173, ENSG00000268186, ENSG00000268364, ENSG00000268400, ENSG00000268744, ENSG00000268750,
ENSG00000268784, ENSG00000268790, ENSG00000268870, ENSG00000269014, ENSG00000269110, ENSG00000269139, ENSG00000269307, ENSG00000269352, ENSG00000269388, ENSG00000269469, ENSG00000269590, ENSG00000269749, ENSG00000269755, ENSG00000269859, ENSG00000269921, ENSG00000270332, ENSG00000270419, ENSG00000270607, ENSG00000270705, ENSG00000271040, ENSG00000271099, ENSG00000271361, ENSG00000271443, ENSG00000271538, ENSG00000271680,
ENSG00000271727, ENSG00000271741, ENSG00000271784, ENSG00000271853, ENSG00000271855, ENSG00000271888, ENSG00000271938, ENSG00000271980, ENSG00000271991, ENSG00000272081, ENSG00000272162, ENSG00000272273, ENSG00000272277, ENSG00000272282, ENSG00000272523, ENSG00000272525, ENSG00000272556, ENSG00000272645, ENSG00000272657, ENSG00000272734, ENSG00000272762, ENSG00000272894, ENSG00000273004, ENSG00000273066, ENSG00000273084,
ENSG00000273129, ENSG00000273155, ENSG00000273184, ENSG00000273189, ENSG00000273217, ENSG00000273269, ENSG00000273297, ENSG00000273331, ENSG00000273345, ENSG00000273432, ENSG00000273472, ENSG00000273654, ENSG00000274293, ENSG00000274322, ENSG00000274430, ENSG00000274500, ENSG00000274605, ENSG00000274760, ENSG00000275198, ENSG00000275406, ENSG00000275646, ENSG00000276087, ENSG00000276089, ENSG00000276784, ENSG00000277108,
ENSG00000277427, ENSG00000277466, ENSG00000277830, ENSG00000277981, ENSG00000278013, ENSG00000278050, ENSG00000278144, ENSG00000278324, ENSG00000278952, ENSG00000278966, ENSG00000278999, ENSG00000279029, ENSG00000279035, ENSG00000279048, ENSG00000279086, ENSG00000279140, ENSG00000279164, ENSG00000279320, ENSG00000279407, ENSG00000279409, ENSG00000279430, ENSG00000279431, ENSG00000279450, ENSG00000279476, ENSG00000279584,
ENSG00000279602, ENSG00000279691, ENSG00000279753, ENSG00000279879, ENSG00000279886, ENSG00000279901, ENSG00000279925, ENSG00000279986, ENSG00000279988, ENSG00000280050, ENSG00000280129, ENSG00000280132, ENSG00000280139, ENSG00000280186, ENSG00000280233, ENSG00000280247, ENSG00000280302, ENSG00000280303, ENSG00000280326, ENSG00000280530, ENSG00000280571, ENSG00000280607, ENSG00000280893, ENSG00000281010, ENSG00000281311,
ENSG00000281501, ENSG00000282682, ENSG00000282870, ENSG00000282996, ENSG00000283143, ENSG00000283156, ENSG00000283299, ENSG00000283352, ENSG00000283367, ENSG00000283515, ENSG00000283549, ENSG00000283563, ENTPD1-AS1, ENTPD3-AS1, ENTPD6, ENY2, EOGT, EOLA1, EOLA1-DT, EOMES, EP400P1, EPC2, EPCIP-AS1, EPHA2, EPHA5,
EPHA5-AS1, EPHB3, EPHB4, EPHX1, EPS15L1, EPS8, EPS8L1, EPS8L2, ERAP1, ERAP2, ERBB2, ERCC1, ERCC2, ERCC6L2, ERCC6L2-AS1, ERCC8, ERG28, ERH, ERI1, ERI2, ERICH6, ERICH6-AS1, ERLEC1, ERLIN1, ERLN,
ERMARD, ERN1, ERRFI1, ERVK3-1, ESCO1, ESF1, ESRP2, ESRRA, ESS2, ESYT1, ESYT2, ETAA1, ETF1, ETFB, ETFDH, ETHE1, ETS1, ETS2, ETV1, ETV3, ETV4, ETV5, ETV6, ETV7, EVA1A-AS,
EVA1C, EVI2B, EVI5L, EVPL, EXD1, EXD3, EXO1, EXO5, EXOC3L1, EXOC6B, EXOC7, EXOSC1, EXOSC3, EXOSC6, EXPH5, EXTL2, EYS, EZH2, F12, F13A1, F2RL1, F2RL2, F2RL3, F3, FA2H,
FAAP100, FAAP20, FAAP24, FADS1, FADS2, FAF2, FAH, FAHD1, FAHD2A, FAM107B, FAM111A, FAM111A-DT, FAM111B, FAM114A2, FAM117A, FAM117B, FAM120A, FAM120AOS, FAM133B, FAM135A, FAM13A, FAM151B, FAM151B-DT, FAM156A, FAM161A,
FAM161B, FAM174A, FAM174A-DT, FAM174B, FAM174C, FAM186A, FAM187A, FAM193A, FAM204A, FAM20B, FAM217B, FAM218A, FAM219A, FAM222A, FAM222B, FAM225A, FAM227B, FAM228B, FAM32A, FAM3C, FAM43A, FAM50B, FAM76A, FAM76B, FAM78A,
FAM81A, FAM86EP, FAM91A1, FANCE, FANCG, FANCI, FANCM, FAS, FASN, FASTKD3, FASTKD4, FAT4, FAU, FAUP4, FBF1, FBLN1, FBLN5, FBLN7, FBN1, FBN1-DT, FBP1, FBRS, FBRSL1, FBXL12, FBXL18,
FBXL5, FBXL6, FBXL8, FBXO11, FBXO22, FBXO24, FBXO25, FBXO31, FBXO33, FBXO34, FBXO34-AS1, FBXO36, FBXO38, FBXO43, FBXO45, FBXO46, FBXO48, FBXO8, FBXW2, FBXW7, FBXW8, FBXW9, FCF1, FCHO1, FCHO2,
FCHSD2, FCRLB, FCSK, FDFT1, FDPS, FDX1, FDX2, FEN1, FER, FERMT2, FEZ2, FGD5-AS1, FGD6, FGF1, FGF14, FGF18, FGF5, FGF9, FGGY, FH, FHAD1, FHIT, FHL1P1, FHL2, FHL3,
FHOD1, FHOD3, FIBCD1, FICD, FIG4, FIRRM, FITM2, FIZ1, FJX1, FKBP14, FKBP1A, FKBP3, FKBP7, FKBP8, FLAD1, FLCN, FLG-AS1, FLII, FLJ33534, FLNA, FLNB, FLOT1, FLT3LG, FLVCR1, FLVCR2,
FMN1, FMO5, FNDC3B, FNIP1, FOS, FOSB, FOSL2, FOXA1, FOXA3, FOXC1, FOXD3, FOXD3-AS1, FOXK2, FOXN2, FOXP1, FOXP2, FOXP4, FOXP4-AS1, FOXQ1, FPGS, FPR1, FPR2, FRA10AC1, FRG1, FRG1-DT,
FRG1BP, FRG1HP, FRMD3, FRMD4B, FRMD5, FRMD6, FRMD8, FRS3, FRYL, FSCN1, FST, FSTL3, FTCD, FTL, FTSJ1, FUBP3, FUT8, FUZ, FXN, FXYD5, FXYD6, FYN, FYTTD1, FZD2, FZD3,
FZD6, FZD7, FZD8, FZR1, G0S2, G6PC3, GAA, GABARAP, GABARAPL1, GABBR1, GABPA, GABPB2, GACAT2, GADD45B, GADD45GIP1, GALE, GALM, GALNT10, GALNT12, GALNT16, GALNT6, GAN, GANAB, GAPDH, GAPVD1,
GAR1, GAR1-DT, GARIN1B, GARNL3, GARS1, GART, GAS2L1, GAS2L3, GAS5, GATA5, GATA6, GATA6-AS1, GATAD2A, GATAD2B, GATC, GBA1, GBA1LP, GBE1, GBP1, GCAT, GCDH, GCKR, GCLC, GCLM, GCN1,
GCNT1, GCNT2, GCNT2P1, GCSH, GDF5, GDF9, GEMIN4, GEMIN6, GEMIN7, GEMIN8, GET3, GFAP, GFER, GFOD1, GFPT1, GFPT2, GFUS, GGA1, GGCT, GGH, GHET1, GHITM, GID4, GID8, GIN1,
GIPC1, GIPR, GIT1, GIT2, GJB2, GJC1, GLA, GLB1, GLDN, GLI1, GLI3, GLI4, GLIPR1, GLRX, GLRX2, GLRX5, GLT8D2, GLUD1P2, GLUD1P3, GLUL, GM2A, GMEB2, GMIP, GMNC, GMNN,
GNA11, GNA12, GNA15-DT, GNAI2, GNAL, GNAS, GNB1L, GNB2, GNE, GNG12, GNG12-AS1, GNG5, GNL1, GNL2, GNL3, GNPDA2, GNPNAT1, GNS, GOLGA3, GOLGA4, GOLGA4-AS1, GOLGA7, GOLGB1, GOLIM4, GOLM2,
GOLT1B, GON4L, GON7, GORAB, GORAB-AS1, GORASP1, GOSR1, GOT1, GOT1-DT, GOT2, GPAT3, GPBP1, GPC6, GPCPD1, GPER1, GPHN, GPN1, GPN3, GPNMB, GPR108, GPR137, GPR160, GPR180, GPR3, GPRC5B,
GPRC5C, GPRC5D-AS1, GPS2, GPSM3, GPT2, GPX1, GPX3, GPX4, GRAMD2B, GRB2, GRHL1, GRHL3, GRIK1-AS3, GRIK4, GRIP1, GRK1, GRK4, GRK5, GRK6, GRN, GRPEL1, GRPEL2, GRWD1, GSAP, GSDMC,
GSDMD, GSDME, GSE1, GSK3A, GSPT1, GSS, GSTA4, GSTCD, GSTO1, GSTO2, GSTP1, GSX2, GTF2F1, GTF2H3, GTF2H4, GTF3C3, GTF3C4, GTF3C5, GTPBP2, GTPBP3, GTPBP4, GTSE1, GTSE1-DT, GUCA2A, GUCD1,
GUCY1B1, GUCY1B2, GUF1, GUK1, GUSBP2, GXYLT2, GYS1, GZF1, H1-10, H1-2, H1-4, H1-9P, H2AC11, H2AC12, H2AC15, H2AC17, H2AC25, H2AC6, H2AX, H2AZ1, H2BC11, H2BC12, H2BC15, H2BC17, H2BC3,
H2BC4, H2BC5, H2BC6, H3-3B, H3C10, H3C12, H3C9P, H3P41, H4C1, H4C12, H4C16, H4C2, H4C3, H4C8, H6PD, HAAO, HACD1, HACD2, HACE1, HACL1, HACL2, HAGH, HAGHL, HAPSTR1, HARS1,
HARS2, HAS2-AS1, HAS3, HAUS8, HAVCR2, HAX1, HBM, HCFC2, HCG15, HCG20, HCG25, HCG27, HCG9, HCP5, HDAC1, HDAC5, HDAC7, HDAC9, HDGF, HDHD5, HDHD5-AS1, HDIP1, HDLBP, HECTD2, HECTD3,
HELQ, HELT, HELZ, HEMK1, HERC3, HERPUD1, HERPUD2, HERPUD2-AS1, HES1, HES4, HEXIM1, HEXIM2-AS2, HGH1, HGS, HHAT, HIBADH, HID1, HIF1A, HIF1A-AS3, HIF1AN, HIGD1A, HIGD2A, HIKESHI, HILPDA, HILPDA-AS1,
HINFP, HINT2, HIP1R, HIPK1, HIPK1-AS1, HIRA, HIST1H3B, HIST1H3C, HJURP, HK1, HK2, HK2-DT, HLA-A, HLA-DMA, HLA-E, HLA-F, HLA-L, HLTF, HM13, HMCN1, HMG20A, HMGB1, HMGB1P50, HMGB2, HMGB3,
HMGN1, HMGN4, HMGXB3, HNRNPA0, HNRNPA1, HNRNPA2B1, HNRNPAB, HNRNPDL, HNRNPF, HNRNPH2, HNRNPH3, HNRNPK, HNRNPL, HNRNPLL, HNRNPM, HNRNPR, HNRNPUL1, HOMER3, HOMEZ, HOOK2, HP1BP3, HPD, HPS1, HRCT1, HRH1,
HRK, HROB, HS1BP3-IT1, HS2ST1, HS3ST1, HSBP1, HSD11B1-AS1, HSD11B1L, HSD17B1-AS1, HSD17B11, HSD17B14, HSD52, HSF4, HSP90AA1, HSP90AB1, HSPA13, HSPA1A, HSPA1B, HSPA2, HSPA2-AS1, HSPA5, HSPA8, HSPB6, HTD2, HTRA2,
HUS1, HYAL3, HYCC1, HYI, HYOU1, IAH1, IARS1, IBA57-DT, IBTK, ICAM1, ICAM3, ICAM4-AS1, ICAM5, ICE1, ID1, IDE, IDH1, IDH3B, IDI1, IDUA, IER2, IER3, IER5, IER5L, IFI16,
IFITM3, IFRD1, IFRD2, IFT140, IFT20, IFT25, IFT46, IFT52, IFT56, IFT74, IFT74-AS1, IGDCC4, IGF1R, IGFBP3, IGFBP7, IGFL4, IGHMBP2, IK, IKBKB, IKBKB-DT, IKBKE, IL12B, IL15, IL15RA, IL17RD,
IL18, IL1RAP, IL31RA, IL6R, IL7, ILF3, ILF3-DT, ILK, ILRUN, IMMP1L, IMMT, IMP3, IMPA1, IMPA2, IMPDH2, INF2, ING1, ING3, ING4, INHBA, INIP, INKA1, INO80, INO80B, INO80B-WBP1,
INO80C, INPP4B, INPP5B, INPP5K, INPPL1, INSIG1, INSIG2, INSYN2B, INTS1, INTS10, INTS12, INTS14, INTS2, INTS4, INTS5, INTS6, INTS6-AS1, INTS6L, INTS6L-AS1, INTS8, INTU, IPO11, IPO4, IPO5, IPO7,
IPPK, IQCB1, IQCH, IQCN, IRAG1-AS1, IRF1, IRF2BP2, IRF2BPL, IRF3, IRF7, IRF9, IRS2, ISG15, ISG20, ISG20L2, IST1, ISYNA1, ITCH, ITGA3, ITGA9, ITGAV, ITGB1, ITGB1BP1, ITGB2, ITGB4,
ITGB5, ITGB8, ITIH4, ITK, ITPK1, ITPKB, ITPKC, ITPR1, ITPR1-DT, ITPR3, ITPRIP, ITSN1, IVNS1ABP, JADE1, JADE2, JAG1, JKAMP, JMJD4, JMJD6, JOSD2, JPH1, JPT1, JPX, JRK, JUN,
JUNB, JUND, JUP, KANK1, KANK2, KANSL3, KAT14, KAT6B, KAT8, KAZALD1, KBTBD3, KBTBD4, KCNAB2, KCNB1, KCNIP2, KCNK1, KCNK4-CATSPERZ, KCNMA1, KCNN2, KCNN4, KCNQ4, KCTD1, KCTD11, KCTD18, KCTD2,
KCTD20, KCTD3, KCTD5, KDELR1, KDELR2, KDM1A, KDM3A, KDM3B, KDM4A, KDM4B, KDM4D, KDM5B, KDM6A, KDM6B, KDSR, KDSR-DT, KEAP1, KHDC1, KHDC1-AS1, KHDC4, KHK, KHNYN, KIAA0319, KIAA0586, KIAA0753,
KIAA1217, KIAA1328, KIAA1586, KIAA1958, KIF11, KIF13A, KIF16B, KIF18A, KIF18B, KIF1B, KIF20B, KIF23-AS1, KIF2A, KIF9, KIFC1, KIFC2, KIFC3, KITLG, KLC1, KLC2, KLC4, KLF10, KLF13, KLF2-DT, KLF4,
KLF6, KLF7, KLHDC1, KLHDC3, KLHDC9, KLHL12, KLHL18, KLHL20, KLHL27, KLHL28, KLHL35, KLHL36, KLHL4, KLHL5, KLHL8, KMT2A, KMT5A, KMT5B, KMT5C, KNL1, KNSTRN, KNTC1, KPNA4, KPNA6, KPNA7,
KPNB1, KPNB1-DT, KPTN, KREMEN2, KRT15, KRT16, KRT18, KRT7, KRT8, KRT80, KRTAP2-3, KRTAP2-4, KRTAP4-6, KRTCAP2, KTI12, KXD1, KYAT1, KYAT3, L3HYPDH, L3MBTL1, LAMA2, LAMA3, LAMB1, LAMB2, LAMB3,
LAMC1, LAMC2, LAMTOR2, LAMTOR5, LAMTOR5-AS1, LANCL2, LARP1, LARP1B, LARP4, LARP4B, LARP6, LARP7, LAS1L, LASP1, LAYN, LBH, LBHD1, LBR, LBX2, LCA5, LCIIAR, LCLAT1, LCN8, LCORL, LCP1,
LDAH, LDHA, LDLR, LEMD2, LENG8, LENG8-AS1, LENG9, LFNG, LGALS3BP, LGALS8, LGI4, LGMN, LGR4, LHFPL5, LHX4, LIAS, LIAT1, LIFR, LIG1, LIG4, LIMA1, LIMD1, LIMK1, LIN54, LIN9,
LINC00210, LINC00240, LINC00460, LINC00466, LINC00472, LINC00484, LINC00601, LINC00607, LINC00662, LINC00664, LINC00680, LINC00706, LINC00853, LINC00863, LINC00869, LINC00886, LINC00922, LINC00973, LINC01108, LINC01116, LINC01117, LINC01132, LINC01134, LINC01140, LINC01204,
LINC01271, LINC01273, LINC01275, LINC01291, LINC01336, LINC01350, LINC01359, LINC01392, LINC01409, LINC01411, LINC01426, LINC01431, LINC01451, LINC01485, LINC01513, LINC01537, LINC01547, LINC01562, LINC01569, LINC01600, LINC01605, LINC01619, LINC01623, LINC01629, LINC01686,
LINC01703, LINC01716, LINC01730, LINC01750, LINC01775, LINC01776, LINC01778, LINC01823, LINC01843, LINC01962, LINC01968, LINC01970, LINC01978, LINC01990, LINC02009, LINC02026, LINC02029, LINC02048, LINC02098, LINC02166, LINC02192, LINC02226, LINC02280, LINC02288, LINC02356,
LINC02410, LINC02449, LINC02453, LINC02458, LINC02522, LINC02532, LINC02547, LINC02569, LINC02609, LINC02615, LINC02643, LINC02709, LINC02739, LINC02742, LINC02777, LINC02831, LINC02846, LINC02863, LINC02901, LINC02908, LINC02980, LINC02983, LINC02984, LINC02987, LINC03011,
LINC03100, LINGO1, LINS1, LIPH, LIPT1, LITATS1, LIX1L-AS1, LMAN1L, LMBR1L, LMBRD1, LMCD1, LMLN, LMNA, LMNB1, LMNB1-DT, LMNB2, LMO1, LMO4, LMO7, LMO7-AS1, LNC-LBCS, LNCATV, LNCOC1, LNCOG, LNP1,
LNX2, LOC100129434, LOC100131496, LOC100419318, LOC100422399, LOC100505942, LOC100506235, LOC100507250, LOC100996437, LOC101926907, LOC101927344, LOC101927557, LOC101927572, LOC101927588, LOC101927822, LOC101928053, LOC101928093, LOC101928450, LOC101928796, LOC101928994, LOC101929494, LOC102723834, LOC102723971, LOC105274304, LOC105369147,
LOC105369167, LOC105369558, LOC105369728, LOC105369885, LOC105369908, LOC105370047, LOC105370532, LOC105370792, LOC105370947, LOC105371430, LOC105371773, LOC105371789, LOC105372295, LOC105372480, LOC105372988, LOC105373418, LOC105373496, LOC105376060, LOC105378933, LOC107984643, LOC107984948, LOC107985020, LOC122526780, LOC124900275, LOC124900414,
LOC124900637, LOC124902280, LOC124903031, LOC124903523, LOC124904154, LOC124904795, LOC124905119, LOC124905134, LOC124905716, LOC124906209, LOC124906712, LOC124906892, LOC124909376, LOC127814295, LOC284788, LOC388282, LOC389199, LOC389602, LOC613206, LONP1, LONRF3, LOX, LOXL1, LOXL1-AS1, LPAR2,
LPCAT4, LPIN3, LPP, LRATD2, LRBA, LRCH1, LRCH4, LRIG3, LRP1, LRP10, LRP11-AS1, LRP12, LRP3, LRP4-AS1, LRR1, LRRC1, LRRC14, LRRC2-AS1, LRRC20, LRRC23, LRRC37A3, LRRC37A5P, LRRC37A6P, LRRC41, LRRC42,
LRRC51, LRRC52-AS1, LRRC58, LRRC59, LRRC63, LRRC71, LRRC8A, LRRC8B, LRRFIP2, LRRIQ1, LSG1, LSM10, LSM11, LSM14B, LSM2, LSM4, LSP1, LTA4H, LTAP1, LTBP1, LTBP3, LTBP4, LTF, LTN1, LUC7L2,
LUC7L3, LUCAT1, LXN, LY6G5C, LY6K, LYL1, LYPLA2, LYRM1, LYSMD1, LYST, LZIC, LZTFL1, LZTS2, LZTS3, MACF1, MACO1, MACROD1, MACROD2, MACROH2A1, MAD1L1, MAD2L1, MAD2L2, MADCAM1, MADD, MAEA,
MAF, MAF1, MAFA, MAFF, MAFK, MAGI1, MAK, MAL2, MALSU1, MAML2, MAMLD1, MAN1A2, MAN2A2, MAN2C1, MANBAL, MANEAL, MAP1LC3B, MAP1S, MAP2K1, MAP2K2, MAP2K3, MAP2K7, MAP3K12, MAP3K13, MAP3K14,
MAP3K20, MAP3K3, MAP3K5, MAP3K7CL, MAP3K8, MAP4, MAP4K2, MAP4K3-DT, MAP4K5, MAP7D1, MAP7D3, MAPK10, MAPK13, MAPK14, MAPK8IP3, MAPK9, MAPK9-DT, MAPKAPK3, MAPKAPK5, MAPKAPK5-AS1, MAPKBP1, MARCHF10, MARCHF2, MARCHF3, MARCHF5,
MARK4, MAST1, MAST2, MASTL, MAT2A, MATCAP1, MATCAP2, MATN1, MATN1-AS1, MAU2, MAX, MAZ, MB21D2, MBD2, MBD3, MBD3L1, MBD6, MBOAT1, MBOAT7, MBP, MBTD1, MBTPS1, MC1R, MCAM, MCC,
MCCC1, MCCC2, MCFD2, MCL1, MCM10, MCM3AP, MCM4, MCM7, MCM8-AS1, MCMBP, MCTP1, MCTS2, MCU, MCUB, MCUR1, MDC1, MDGA1, MDK, MDM2, MDM4, MDN1, ME3, MEA1, MEAK7, MECOM,
MECR, MED12L, MED17, MED18, MED19, MED20, MED22, MED23, MED24, MED28, MED30, MED7, MEF2A, MEF2C, MEF2D, MEGF8, MEGF9, MEIS1, MELTF, MEMO1, MEN1, MESP1, METAP1, METAP2, METTL13,
METTL14, METTL14-DT, METTL15, METTL16, METTL17, METTL18, METTL23, METTL25B, METTL3, METTL4, METTL6, METTL9, MEX3A, MFAP2, MFAP3, MFF, MFF-DT, MFN1, MFSD12, MFSD2A, MFSD8, MGAT2, MGAT5, MGAT5B, MGLL,
MGME1, MGRN1, MGST1, MGST3, MHENCR, MIA2, MIA2-AS1, MIB1, MICA, MICAL2, MICAL3, MICALL1, MICALL2, MICB, MICOS13, MIDEAS, MIDEAS-AS1, MIDN, MIEF2, MIER1, MIF, MIGA1, MIGA2, MILR1, MIMS1,
MINCR, MINDY1, MINDY2, MINDY2-DT, MINPP1, MIPOL1, MIR100HG, MIR130AHG, MIR1322, MIR1470, MIR17HG, MIR181A2HG, MIR191, MIR193BHG, MIR219A1, MIR22HG, MIR23A, MIR27A, MIR3143, MIR3178, MIR3188, MIR3190, MIR3193, MIR3613, MIR3681HG,
MIR378D2HG, MIR3913-1, MIR3973, MIR4276, MIR4458HG, MIR4466, MIR4470, MIR4479, MIR4482, MIR4492, MIR4515, MIR4521, MIR4638, MIR4674, MIR4710, MIR4754, MIR4999, MIR5087, MIR5091, MIR5695, MIR5708, MIR583, MIR584, MIR618, MIR638,
MIR6782, MIR6790, MIR6821, MIR760, MIR7845, MIR7974, MIR9-3HG, MIRLET7A2, MIS18BP1, MISFA, MISP3, MITF, MKKS, MKRN2, MKS1, MLEC, MLF1, MLF1-DT, MLLT11, MLX, MLXIP, MMAB, MMACHC, MMP11, MMP14,
MMP24OS, MMUT, MND1, MNS1, MNT, MNX1, MOB1A, MOB3A, MOB3C, MOB4, MOCS3, MOK, MORC3, MORF4L1, MORF4L2, MOV10L1, MPC1, MPDU1-AS1, MPHOSPH9, MPLKIP, MPND, MPP2, MPP3, MPRIP, MPV17,
MPZL1, MRAS, MRC2, MRE11, MRGPRG-AS1, MRI1, MRM1, MROH1, MROH8, MRPL1, MRPL11, MRPL12, MRPL13, MRPL16, MRPL2, MRPL21, MRPL24, MRPL28, MRPL3, MRPL33, MRPL34, MRPL35, MRPL38, MRPL39, MRPL40,
MRPL41, MRPL44, MRPL47, MRPL49, MRPL50, MRPL51, MRPL52, MRPL55, MRPL57, MRPS10, MRPS12, MRPS15, MRPS16, MRPS18A, MRPS18B, MRPS18C, MRPS2, MRPS23, MRPS24, MRPS25, MRPS27, MRPS30, MRPS30-DT, MRPS31, MRPS31P5,
MRPS33, MRPS34, MRPS35, MRPS6, MRRF, MRS2, MSANTD2, MSANTD2-AS1, MSANTD3, MSANTD4, MSH5, MSH6, MSLN, MSRA, MSTO1, MSX2, MT-CYB, MT-ND1, MT-RNR1, MT-RNR2, MT-TF, MT-TL1, MT-TP, MT-TT, MT-TV,
MT2A, MTA1, MTA2, MTARC1, MTBP, MTCH1, MTCL1, MTCL2, MTCO3P12, MTDH, MTERF4, MTF1, MTF2, MTFR2, MTG2, MTHFD1, MTHFD1L, MTHFD2L, MTHFR, MTIF3, MTMR2, MTMR4, MTMR9LP, MTO1, MTOR,
MTPAP, MTR, MTRFR, MTRR, MUC1, MUS81, MVD, MVK, MXD4, MXI1, MXRA7, MYADM, MYC, MYDGF, MYEOV, MYH10, MYH9, MYL2, MYL5, MYL6, MYL6B, MYL6B-AS1, MYLIP, MYO10, MYO18A,
MYO19, MYO1B, MYO1C, MYO1E, MYO9B, MYOF, MYORG, MZF1, MZT1, N4BP2L2, NAA15, NAA16, NAA20, NAA25, NAA38, NAA80, NAB2, NABP2, NACA, NACA4P, NACC1, NADK, NADK2, NAE1, NAF1,
NAGA, NAGLU, NALCN, NALT1, NANOS3, NANP, NAP1L1, NAP1L4, NAPB, NAPRT, NARF, NARF-AS2, NARS1, NARS2, NAT14, NATD1, NAV2, NAV3, NBEAL2, NBN, NBPF1, NBPF12, NBPF3, NBR1, NCAPD2,
NCAPD3, NCAPG, NCAPG2, NCBP1, NCBP2, NCBP2AS2, NCBP3, NCEH1, NCLN, NCOA2, NCOA3, NCOA4, NCOA5, NCOA6, NCOR2, NCSTN, NDC80, NDFIP2, NDFIP2-AS1, NDST1, NDST3, NDUFA1, NDUFA12, NDUFA13, NDUFA2,
NDUFA3, NDUFA6, NDUFA6-DT, NDUFA7, NDUFAF1, NDUFAF2, NDUFAF3, NDUFAF5, NDUFAF6, NDUFAF7, NDUFB10, NDUFB5, NDUFB7, NDUFC1, NDUFC2, NDUFC2-KCTD14, NDUFS2, NDUFS3, NDUFS5, NDUFS7, NDUFV2-AS1, NDUFV3, NEAT1, NECAB2, NECAP2,
NECTIN1, NECTIN2, NECTIN3, NEDD1, NEDD4L, NEDD9, NEIL3, NEK1, NEK2, NEK2-DT, NEK4, NEK6, NEK7, NEK8, NEK9, NELFB, NELFE, NEMP1, NES, NEU1, NF2, NFATC2, NFATC4, NFE2L1, NFE2L1-DT,
NFIC, NFKB2, NFKBIA, NFKBID, NFKBIL1, NFU1, NFX1, NFYA, NFYB, NFYC, NGEF, NGF, NGLY1, NHEJ1, NHERF2, NHLRC1, NHP2, NIBAN1, NIBAN2, NIF3L1, NIFK-AS1, NIM1K, NIN, NINL, NIPSNAP2,
NIPSNAP3A, NIT1, NKAPD1, NKAPP1, NKILA, NKIRAS1, NKPD1, NKTR, NKX1-2, NKX3-2, NLGN1, NLGN2, NLK, NLRP1, NLRP3, NLRX1, NME1, NME1-NME2, NME7, NMNAT1, NMNAT2, NMRAL1, NMT1, NNMT, NOA1,
NOAZFP, NOC3L, NOC4L, NOCT, NOG, NOL11, NOL4L, NOL6, NOL7, NOLC1, NONO, NOP14, NOP16, NOP53, NOP58, NOP9, NOPCHAP1, NORAD, NOSIP, NOTCH1, NOTUM, NOXA1, NPAS1, NPAT, NPDC1,
NPHP4, NPLOC4, NPPC, NPR1, NPRL2, NPTN, NPW, NQO1, NQO1-DT, NR1D1, NR1H3, NR2C1, NR2C2, NR2C2AP, NR2E3, NR2F1-AS1, NR2F2-AS1, NR3C1, NR4A2, NR4A3, NR6A1, NRARP, NRAV, NRBF2, NRBP1,
NRDE2, NREP, NRG2, NRIP1, NRL, NRP1, NRROS, NRSN2-AS1, NSL1, NSMCE1, NSMCE1-DT, NSMCE4A, NSRP1, NSUN4, NT5DC3, NTAQ1, NTHL1, NTNG2, NTRAS, NTRK2, NTSR1, NUAK1, NUAK2, NUB1, NUCKS1,
NUDCD1, NUDCD3, NUDT13, NUDT15, NUDT16, NUDT16-DT, NUDT16L2P, NUDT17, NUDT19, NUDT2, NUDT3, NUDT6, NUDT9, NUF2, NUFIP2, NUMA1, NUP107, NUP153, NUP155, NUP188, NUP37, NUP42, NUP54, NUP58, NUP85,
NUS1, NUSAP1, NUTM2A-AS1, NWD1, NXF1, NXN, NXPE3, NXPH3, NXT2, OARD1, OAS2, OAT, OAZ1, OCEL1, OCIAD1, ODAD1, ODAD3, ODAPH, ODC1, ODR4, OGDH, OGFOD2, OGFOD3, OGFRL1, OGG1,
OGT, OLFM2, OLFML2B, OLFML3, OLIG1, OMA1, ONECUT1, OOSP1P1, OPA1, OPA3, OPN5, OPRL1, OR10J6P, OR7E14P, ORC1, ORC3, OSBPL10, OSBPL3, OSBPL8, OSBPL9, OSCAR, OSCP1, OSGEP, OSMR, OSR2,
OSTC, OTUB1, OTUB2, OTUD1, OTUD4, OTUD7B, OTULIN, OTULIN-DT, OTX1, OVCA2, OVOL2, OXA1L, OXA1L-DT, OXCT1, OXLD1, OXNAD1, OXR1, OXSM, OXSR1, OXTR, P2RY2, P2RY6, P4HA1, P4HA2, P4HTM
